# DNA topoisomerase type II (double strand cut, ATP-hydrolyzing) activity

Organism: Canis lupus familiaris
Source: Gene Ontology annotations
Aspect: molecular function
Evidence codes: IBA biological aspect of ancestor; IEA electronic annotation

Catalysis of a DNA topological transformation by transiently cleaving a pair of complementary DNA strands to form a gate through which a second double-stranded DNA segment is passed, after which the severed strands in the first DNA segment are rejoined, driven by ATP hydrolysis. The enzyme changes the linking number in multiples of 2.

Genes annotated directly (3):
- SPO11 (SPO11 initiator of meiotic double strand breaks): enables, IEA
- TOP2A (DNA topoisomerase II alpha): enables, IEA
- TOP2B (DNA topoisomerase II beta): enables, IEA; IBA

Identifier: GO:0003918
Synonyms: DNA topoisomerase type II activity
Parent terms: is a DNA topoisomerase activity; is a ATP-dependent activity, acting on DNA
